Organism: Homo sapiens
Source: Probes & Drugs

Targets (10):
- MAPT (microtubule associated protein tau): biochemical pActivity 4.85
- GPR35 (G protein-coupled receptor 35): biochemical pActivity 6.12; cellular pActivity 5.8
- CYP3A4 (cytochrome P450 family 3 subfamily A member 4): biochemical pActivity 5.1
- HPGD (15-hydroxyprostaglandin dehydrogenase): biochemical pActivity 4.4
- LMNA (lamin A/C): biochemical pActivity 4.45
- ADRB2 (adrenoceptor beta 2): biochemical pActivity 5.76
- ALDH1A1 (aldehyde dehydrogenase 1 family member A1): biochemical pActivity 4.4
- GAA (alpha glucosidase): biochemical pActivity 5.4
- NPSR1 (neuropeptide S receptor 1): biochemical pActivity 4.9
- CYP2C19 (cytochrome P450 family 2 subfamily C member 19): biochemical pActivity 5.4

Compound: CID1231538
